Organism: Homo sapiens
Source: ChEA3 tissue library, osteoblast
Content: genes co-expressed with the factor in samples of this tissue

Co-expressed genes (300):
NACC1, SMARCA4, B4GALT2, RAB8A, AKT1, SH3GL1, EIF4G1, GNA11, STRN4, RNF4, DGKZ, SNAPC2, HCFC1, CALR, PPRC1, XPO6, ZNF777, FSCN1, HGH1, CARM1, BRPF1, LARP1, WDR4, AP3D1, AGFG2,
SLC25A22, MYBBP1A, CDR2L, CAVIN1, KCTD5, AC008522.1, DDX54, PDCD11, R3HDM4, BCL7B, ST3GAL2, EIF4H, BLOC1S3, PDIA4, DHX38, TCF3, DUSP7, RGMB, MIER2, IMPDH1, PRXL2B, RP11-343C2.11, PHRF1, RASA3, UHRF1,
FURIN, RAI1, ATAD3A, PLOD3, MARK2, RIOX1, SLC52A2, MSTO1, HIRA, FAM222A, IKBKG, AL513523.1, AL513523.2, LMNA, NUP62, NCLN, POLR1G, ELF4, NCS1, DDN, CDC37, USP31, IPO4, NGF, LARP4B,
TUBB6, FAAP100, LIG3, MOB3A, H3P6, ARF1, RIC8A, HNRNPUL1, MAP7D1, DGCR8, HYOU1, THRAP3, DOT1L, CNOT9, TPI1P2, SRF, ERF, TUBAP2, RRP1B, SURF4, SH3BP5L, RASA4DP, SLC38A12, EHD1, RPTOR,
FAM86C1P, VARS1, TUBB3, PRMT6, KITLG, DNMT3B, LSM14B, CLIP2, CCNE1, ZBED4, SPOCD1, MSN, ARHGDIA, IL4R, PPP6R1, PMM2, FOXK2, ESRRA, EARS2, RCN3, PPAN, ZDHHC18, CH17-12M21.1, PITRM1, FOXO3B,
SLC25A25, ZNF672, SRP9P1, PLEKHO1, CD276, ANKRD52, SLC35A2, MED26, TMEM121B, BMS1, FCRLA, RP11-281O15.7, POP1, COPG1, CORO1A, DHX37, SLX4, DNAJC5, CCAR2, GAS2L1, CLDN4, DOLK, PCNX3, ERCC2, CAPN1,
AC009950.1, FERMT1, POLR3H, SH3BP4, NOL6, FAM53A, RNF34, SND1, POM121, PIAS4, BAZ1B, DAPK3, CKAP4, DAMA-236L13.20, BEND3, MYO9B, PARVB, AGK, PLCB3, PAQR4, RP11-466H18.1, NOP14, DNMT1, PFN1, C6orf47,
VASP, VAX2, GK, REXO1, MAPKAPK2, CSNK1E, ARHGAP39, FAM168B, BRPF3, SCFD2, CASP2, DAZAP1, TNC, LYPLA2, CTD-2616J11.11, ACP5, C2CD2L, UBE3C, VAV2, RBM19, VPS37B, ARHGEF19, CFL1, BCAR3, TUSC1,
MTCL3, LCMT2, ACTN4, MYH9, CTD-2116N17.1, CSK, ZNF697, KPNB1, SLC7A5P1, SACK1G, ACTBP2, NPM1P22, MIEF1, CHST10, COX10, FMNL3, NOC2L, EIF3B, ZC3H18, DDOST, ASCC2, CAMK2A, CAMSAP1, MDH2, ZNF609,
PACSIN2, PIGW, EXTL3, ASS1P12, MYO1C, DRAP1, UBAP2L, RFLNB, SRPRA, DHX33, ZYX, ALKBH4, SPDYE15, YKT6, GCN1, PPM1F, ARID1A, ZNF526, ZNF629, RBM10, KLC2, FPGS, ZNRF3, PPP1R9B, SPRY4,
TTC4, LRWD1, COTL1, UBASH3B, MED15, EMILIN1, AJAP1, DHX16, MED22, NPTX2, SH2B3, CRELD2, SLC7A1, LRRC8A, CSNK1G2, INTS1, DNAJC11, LRRC59, ELOVL1, BAIAP2, WDR1, ABCF2, RRBP1, PHLDA2, ZC3H4,
CEP170B, ATP5MF-PTCD1, TAFA3, GPRIN1, CACTIN, ADAM19, APBA1, AP1B1, SLC25A44, COL6A1, RAB35, LRP8, KRTAP4-12, FCRLB, RP11-598P20.3, CEMIP2, VPS37C, SMAP2, UBAP2, NUP50, ZNF598, RASA4B, NEIL2, B3GALT6, GRB2

Transcription factor: GATAD2A (GATA zinc finger domain containing 2A)
